glucose 1-phosphate metabolic process
Drosophila melanogaster, Gene Ontology annotations

The chemical reactions and pathways involving glucose 1-phosphate, a monophosphorylated derivative of glucose with the phosphate group attached to C-1.

Identifier: GO:0019255
Synonyms: glucose 1-phosphate metabolism
Parent terms: is a organophosphate metabolic process; is a carbohydrate derivative metabolic process
Aspect: biological process
Evidence codes: IDA direct assay

Genes annotated directly (1):
- Pgm1 (Phosphoglucose mutase 1): involved in, IDA PMID:11560897
